Compound: uracil
Organism: Homo sapiens
Source: DSigDB
Evidence: text mining of abstracts

Genes named with it (28):
- DDR2 (discoidin domain receptor tyrosine kinase 2): PMID 22819195, 23644977, 21780905, 24940683, 24278495, 22026578
- UNG (uracil DNA glycosylase): PMID 22685418, 19933279, 21268166, 24636413, 21135150, 21399697
- XRCC1 (X-ray repair cross complementing 1): PMID 21967769, 20466601, 20466601, 24253812, 23202958
- WDTC1 (WD and tetratricopeptide repeats 1): PMID 20453094, 21128666, 22112688, 23036087, 22391329
- EGFR (epidermal growth factor receptor): PMID 21415778, 21710497, 21603322, 22643842, 21825889, 23328865
- APRT (adenine phosphoribosyltransferase): PMID 21773791, 20931222, 23036087, 22308425, 22391329
- UMPS (uridine monophosphate synthetase): PMID 23563547, 24389412, 22083278, 24361203, 23232805, 23505454
- TP53 (tumor protein p53): PMID 23389445, 23165212, 22306610, 22143356, 21976981, 23821376
- VEGFA (vascular endothelial growth factor A): PMID 22728319, 24917706, 22382585, 21252618, 20500514
- TDG (thymine DNA glycosylase): PMID 19825417, 21454529, 24951587, 23870509, 24746924
- PMP2 (peripheral myelin protein 2): PMID 20119615, 24168752, 22299724, 22139344, 20336251, 24887505
- MSH2 (mutS homolog 2): PMID 24920531, 23857323, 24771041, 20805886, 20805886
- APOBEC3G (apolipoprotein B mRNA editing enzyme catalytic subunit 3G): PMID 21874023, 23316055, 23420927, 23344558, 23717565, 21300806
- SHMT2 (serine hydroxymethyltransferase 2): PMID 22057276, 22057276, 23724740, 24500934, 21876188, 21876188
- APEX1 (apurinic/apyrimidinic endodeoxyribonuclease 1): PMID 21441539, 20176960, 23382073, 23543741, 22317757, 22153281
- APOBEC3B (apolipoprotein B mRNA editing enzyme catalytic subunit 3B): PMID 22798497, 21370049, 23852168, 23852168, 23954625, 20861355
- BBS9 (Bardet-Biedl syndrome 9): PMID 23274237, 22689904, 21137337, 20405484, 22210098
- DPYS (dihydropyrimidinase): PMID 21590448, 21169495, 22204297, 24231713, 22782928, 22782928
- RPN2 (ribophorin II): PMID 20567113, 24231707, 20647698, 25075046, 24375387, 21378348
- UPRT (uracil phosphoribosyltransferase homolog): PMID 23424660, 24940683, 22367196, 21855639, 23986453, 24033749
- ATP8A2 (ATPase phospholipid transporting 8A2): PMID 20453094, 22562358, 23424660, 21665970, 22112688, 22102167
- LCN1 (lipocalin 1): PMID 20499682, 20499682, 20138520, 20447553, 21934548, 23232805
- INS (insulin): PMID 21872253, 22687713, 22762953, 22683189, 24311403, 23768418
- DUT (deoxyuridine triphosphatase): PMID 20227352, 22685418, 23238493, 20601405, 21541310, 22404301
- SMUG1 (single-strand-selective monofunctional uracil-DNA glycosylase 1): PMID 23644286, 21454529, 23246433, 23246433, 24920531, 24951587
- APOBEC3A (apolipoprotein B mRNA editing enzyme catalytic subunit 3A): PMID 22798497, 21368204, 23420927, 23344558, 22977230, 22896697
- TAF8 (TATA-box binding protein associated factor 8): PMID 22328427, 23408858, 20152943, 22024240, 21572084, 21371942
- TYMS (thymidylate synthetase): PMID 22172597, 23232805, 22057276, 22064329, 23253900, 21330014
